Organism: Sus scrofa
Source: Gene Ontology annotations
Aspect: molecular function
Evidence codes: IBA biological aspect of ancestor; IEA electronic annotation; ISS sequence or structural similarity

Genes annotated directly (12):
- KCNA1: enables, IBA; IEA
- KCNA6: enables, IBA; IEA
- KCNB1: enables, IEA; ISS
- KCNE1: contributes to, IBA; IEA | enables, ISS
- KCNE2: contributes to, IBA; IEA
- KCNE4: contributes to, IBA
- KCNE5: contributes to, IBA
- KCNH1: enables, IBA; IEA
- KCNH2: enables, IEA
- KCNH5: enables, IEA
- KCNH8: enables, IEA
- KCNQ1: contributes to, IEA | enables, ISS

Genes annotated directly: enables, IBA (8):
KCNC2, KCNA7, KCNA3, KCNC3, KCNC1, KCNA4, KCNA10, KCNC4

GO term: delayed rectifier potassium channel activity
Enables the transmembrane transfer of a potassium ion by a delayed rectifying voltage-gated channel. A delayed rectifying current-voltage relation is one where channel activation kinetics are time-dependent, and inactivation is slow.
Identifier: GO:0005251
Parent terms: is a voltage-gated potassium channel activity
